PMC6826537 F1
Homo sapiens, Enrichr library PFOCR Pathways 2023

Study: PMC6826537
Set type: genes read from a pathway figure of a published paper
Resource: https://pfocr.wikipathways.org/

Genes (11):
- CDH1 (cadherin 1)
- CDH2 (cadherin 2)
- FAP (fibroblast activation protein alpha)
- GSK3B (glycogen synthase kinase 3 beta)
- HES1 (hes family bHLH transcription factor 1)
- HES2 (hes family bHLH transcription factor 2)
- HEY1 (hes related family bHLH transcription factor with YRPW motif 1)
- MUC1 (mucin 1, cell surface associated)
- SMAD2 (SMAD family member 2)
- SMAD3 (SMAD family member 3)
- SMAD4 (SMAD family member 4)
